Curated Gene Ontology annotations of one organism
Evidence codes: EXP inferred from experiment

extracellular region (cellular component, GO:0005576)
- A5XB26 (Ice-binding protein): located in, EXP PMID:17651136

Organism: Colwellia sp.
